# Hypertrophy

Organism: Rattus norvegicus
Source: miEAA, miRWalk Diseases mature

microRNAs (6):
rno-miR-1-3p, rno-miR-133a-3p, rno-miR-133b-3p, rno-miR-21-5p, rno-miR-23a-3p, rno-miR-27a-3p
